# Isopropamide Iodide

Organism: Homo sapiens
Source: DSigDB
Evidence: approved drug, ChEMBL activity

Targets (2):
- KDM4A (lysine demethylase 4A): Potency 25118.9 nM
- CTDSP1 (CTD small phosphatase 1): IC50 3268.0 nM
